transcription factor TFIIH holo complex
Canis lupus familiaris, Gene Ontology annotations

A complex that is capable of kinase activity directed towards the C-terminal Domain (CTD) of the largest subunit of RNA polymerase II and is essential for initiation at RNA polymerase II promoters in vitro. It is composed of the core TFIIH complex and the TFIIK complex.

Identifier: GO:0005675
Synonyms: cyclin-dependent protein kinase activating kinase holoenzyme complex; holo TFIIH complex
Parent terms: is a nuclear cyclin-dependent protein kinase holoenzyme complex; is a carboxy-terminal domain protein kinase complex; is a RNA polymerase II transcription regulator complex; part of RNA polymerase II, holoenzyme
Child terms with annotated genes: core TFIIH complex portion of holo TFIIH complex (3); transcription factor TFIIK complex (3)
Aspect: cellular component
Evidence codes: IBA biological aspect of ancestor; IEA electronic annotation

Genes annotated directly (1):
- MNAT1 (MNAT1 component of CDK activating kinase): part of, IEA; IBA

Genes annotated directly: part of, IBA; IEA (4):
GTF2H1 GTF2H3 GTF2H4 GTF2H5

Genes annotated directly: part of, IEA (4):
CCNH CDK7 ERCC3 LOC478089
